# tamoxifen

Organism: Homo sapiens
Source: DSigDB
Evidence: ChEMBL activity

Targets (12):
- BAZ2B (bromodomain adjacent to zinc finger domain 2B): Potency 35481.3 nM
- CBX1 (chromobox 1): Potency 35481.3 nM
- KDM4A (lysine demethylase 4A): Potency 44668.4 nM
- PLD2 (phospholipase D2)
- ESR1 (estrogen receptor 1)
- EHMT2 (euchromatic histone lysine methyltransferase 2): Potency 12589.3 nM; Potency 10000.0 nM; Potency 18887.6 nM
- CYP2C9 (cytochrome P450 family 2 subfamily C member 9)
- TP53 (tumor protein p53): Potency 31622.8 nM
- ESR2 (estrogen receptor 2)
- CYP3A4 (cytochrome P450 family 3 subfamily A member 4)
- CYP1A2 (cytochrome P450 family 1 subfamily A member 2)
- PLD1 (phospholipase D1)
